Transcription factor: HOXD11 (homeobox D11)
Species: Homo sapiens
Database: ChEA3 tissue library, retina
Content: genes co-expressed with the factor in samples of this tissue

Co-expressed genes (300):
PLEK2, HOXD10, PDZK1IP1, RP11-429A20.2, KLRC3, HNF1B, EIF3FP1, AL356585.1, AL356585.2, H2AB3, SHH, KLRC2, HAVCR1, PAX2, ZNF587P1, LAMB3, CRIP1, ICAM1, AKR1B1, RP11-182I10.1, RP11-391L3.5, CXCL1, TNF, TIMD4, SLC48A1,
HOXD9, CCL20, SFTPA1, TNFAIP2, SFTPA2, TINAGL1, IRAK2, MRPL42P6, ITGB3, DRC10, ADGRG6, CLDN1, RP11-686G8.1, RP11-758B24.1, HOXC9, HMGB2P1, SLC16A5, CD40, SLCO4A1, NDUFA9P1, PAX8, HORMAD1, AC013410.1, RBPMSLP, SFN,
RP11-164H5.1, CH507-9B2.1, YBX1P8, SERBP1P4, COXFA4L3, TNFSF18, CXCL2, AC007919.19, EREG, NFU1P2, EFNA1, AC013444.1, RAB3D, HELZ2, NCOA3, RAPGEF3, WNT7B, RP6-191P20.3, RBM22P3, FDX1P1, RP11-231N9.1, IL17C, GNL3L, PLAU, RPS6KA1,
RP13-492C18.2, KLRC4, ARHGEF34P, AADACL2, HAS3, LRRN4, CCNJP2, SECTM1, IER3, FERMT1, RP11-1029M24.4, OR2A7, COX6CP1, BIRC3, TGFA, RP5-1049G16.4, CDC42P1, CYBA, RELB, AIMP1P2, ME2P1, DUXAP8, TEX13B, RP11-365D23.4, GPRC5D,
FRMD8, DUXAP9, CLIP2, UGT2B7, RP11-312P21.2, MYEOV, RP11-129B9.2, NLRP3P1, HIGD1AP6, LAT2, RP1-308E4.1, TYMP, HMSD, RP13-492C18.1, FAM133CP, PSORS1C2, RP11-467P22.5, ASLP1, KLRC4-KLRK1, CATSPERZ, TSPAN18, COX6B1P3, DNAJB6, RPL23AP2, HOXD8,
AC013467.1, DFFA, BAIAP2L1, RP1-168P16.3, CPSF1P1, SERPINA6, GCNT7, RARRES2P6, ARHGEF5, AC002075.3, NEURL3, AC013410.2, RP5-1174J21.2, CTD-2331H12.8, OSMR, RPL31P58, ICOSLG, ECE1, VWDE, RBM17P2, AL589743.1, CTD-2522E6.4, NDUFA3P1, CTA-313A17.2, FGD6,
NPM1P50, ACTL11P, TCL1B, RPS4XP10, NF1P2, RP13-644M16.5, PRKAG2, C3, LRP5L, RPS5P2, OR2AT2P, CARS1P2, RBM17P1, ARHGEF16, RP11-613E4.5, RP11-1029F8.1, EGFR, RP11-343C2.10, ENTPD2, IL6, MTND1P32, TARS1, CDCP1, BLACE, ZC3H12A,
RP11-182I10.2, CITED4, RP11-403I13.10, RP11-248E9.7, JAK1, KIRREL1, PISD, SUCNR1, RHOF, CBS, USP31, GRB7, GALNS, RP4-597J3.1, GAPDHP49, GAPDHP39, LAMC2, ARHGEF35, EIF5P2, RP4-620E11.4, ADAT1, ZFP64, RP11-356I18.1, ARRB1, HMGN1P17,
PADI2, MYBL2, NFS1, RP11-423E7.1, RP11-161H23.10, OR2AT4, ERBB3, RP11-812I20.2, CEP72, C1QTNF8, RP11-191L9.5, CT45A3, TINAG, ARHGAP8, MTMR12, ABCC3, ANKRD20A11P, RP5-1041C10.3, HSPE1P26, KLHDC4, NDUFB10P2, CD37, ABTB2, EBI3, RP13-39P12.2,
NUGGC, RBMX2P2, LL22NC03-88E1.17, TP73, DENND3, RP11-709A23.2, RP11-864N7.2, RP11-314N13.10, HIGD1AP16, PDHA1P1, MOB3A, LTB, TNFRSF10A, RP11-829H16.5, ZNFX1, NUAK2, ARHGAP45, RP11-292B8.2, RP11-3K24.2, MICAL3, IFITM9P, ATP6V0E1P1, RP11-87N3.6, RP11-303G3.6, IFNAR2,
CASR, CLDN11, NOTUM, U51561.1, BTF3P6, SHC1, PRSS22, ASIP, SBNO2, GDF15, RP11-274J7.3, SPATC1, HSD17B10, SPMAP2, BUD31P2, CDC25B, MFSD1P1, NFKBIA, AC083855.5, CDH16, RP11-451F14.1, B4GALNT3, AC016549.1, TPT1P13, RAB19,
RP11-383F6.1, AQP7P1, AL109923.1, TNIP1, RIGI, CTD-2535L24.2, RPL36AP33, HTR1DP1, A4GALT, CARMIL1, SQOR, RNF213, H2AZP6, VN1R35P, SPDYE17, FLNB, CGAS, RP11-11M20.2, RP11-487E1.2, PIP5KL1, METTL27, RP11-384L8.2, NSUN2, FGFR4, ARF1P2
